# Abnormality of the tonsils

Organism: Homo sapiens
Source: Human Phenotype Ontology gene annotations

An abnormality of the tonsils.

Genes with this phenotype in their diseases (11):
- BTK (Bruton tyrosine kinase): X-linked agammaglobulinemia (ORPHA:47, very frequent)
- ARVCF (ARVCF delta catenin family member): 22q11.2 deletion syndrome (ORPHA:567, frequent)
- SEC24C (SEC24 homolog C, COPII component): 22q11.2 deletion syndrome (ORPHA:567, frequent)
- TBX1 (T-box transcription factor 1): 22q11.2 deletion syndrome (ORPHA:567, frequent)
- HIRA (histone cell cycle regulator): 22q11.2 deletion syndrome (ORPHA:567, frequent)
- RREB1 (ras responsive element binding protein 1): 22q11.2 deletion syndrome (ORPHA:567, frequent)
- GP1BB (glycoprotein Ib platelet subunit beta): 22q11.2 deletion syndrome (ORPHA:567, frequent)
- UFD1 (ubiquitin recognition factor in ER associated degradation 1): 22q11.2 deletion syndrome (ORPHA:567, frequent)
- COMT (catechol-O-methyltransferase): 22q11.2 deletion syndrome (ORPHA:567, frequent)
- JMJD1C (jumonji domain containing 1C): 22q11.2 deletion syndrome (ORPHA:567, frequent)
- IDUA (alpha-L-iduronidase): Hurler syndrome (ORPHA:93473, very frequent); Hurler-Scheie syndrome (ORPHA:93476, very frequent)

Further genes annotated to more specific terms (35):
- ABCA1 (ATP binding cassette subfamily A member 1)
- ADA (adenosine deaminase)
- ADAMTSL2 (ADAMTS like 2)
- AKT2 (AKT serine/threonine kinase 2)
- BLM (BLM RecQ like helicase)
- C3 (complement C3)
- CA2 (carbonic anhydrase 2)
- CD40LG (CD40 ligand)
- CYBC1 (cytochrome b-245 chaperone 1)
- DCLRE1C (DNA cross-link repair 1C)
- ELANE (elastase, neutrophil expressed)
- FBN1 (fibrillin 1)
- FLNA (filamin A)
- HIVEP2 (HIVEP zinc finger 2)
- IGHG2 (immunoglobulin heavy constant gamma 2 (G2m marker))
- IGKC (immunoglobulin kappa constant)
- IL2RA (interleukin 2 receptor subunit alpha)
- IL2RG (interleukin 2 receptor subunit gamma)
- IRF4 (interferon regulatory factor 4)
- LTBP3 (latent transforming growth factor beta binding protein 3)
- MPEG1 (macrophage expressed 1)
- MYO5A (myosin VA)
- PIK3CA (phosphatidylinositol-4,5-bisphosphate 3-kinase catalytic subunit alpha)
- PIK3CD (phosphatidylinositol-4,5-bisphosphate 3-kinase catalytic subunit delta)
- PIK3R1 (phosphoinositide-3-kinase regulatory subunit 1)
- RIPK1 (receptor interacting serine/threonine kinase 1)
- RSPRY1 (ring finger and SPRY domain containing 1)
- SCNN1A (sodium channel epithelial 1 subunit alpha)
- SCNN1B (sodium channel epithelial 1 subunit beta)
- SCNN1G (sodium channel epithelial 1 subunit gamma)
- SEC61A1 (SEC61 translocon subunit alpha 1)
- TBK1 (TANK binding kinase 1)
- TOP2B (DNA topoisomerase II beta)
- TRAF3 (TNF receptor associated factor 3)
- ZBTB7A (zinc finger and BTB domain containing 7A)

Identifier: HP:0100765
Parent terms: is a Abnormality of the lymphatic system
Child terms with annotated genes: Recurrent tonsillitis (17); Enlarged tonsils (8); Absent tonsils (3); Orange discolored tonsils (1); Abnormal nasopharyngeal adenoid morphology (8)
